GO term: fructose metabolic process
Species: Schizosaccharomyces pombe
Database: Gene Ontology annotations
Description: The chemical reactions and pathways involving fructose, the ketohexose arabino-2-hexulose. Fructose exists in a open chain form or as a ring compound. D-fructose is the sweetest of the sugars and is found free in a large number of fruits and honey.
Identifier: GO:0006000
Synonyms: fructose metabolism
Parent terms: is a hexose metabolic process
Child terms with annotated genes: fructose biosynthetic process (1)
Aspect: biological process
Evidence codes: IDA direct assay

Genes annotated directly (1):
- hxk1 (hexokinase 1): involved in, IDA PMID:9790975

Further genes annotated to more specific terms (1):
- tms1 (hexitol dehydrogenase)
